GOBP_NEGATIVE_REGULATION_OF_AMINO_ACID_TRANSPORT
Homo sapiens, MSigDB 2026.2.Hs, GO biological process

negative regulation of amino acid transport

Exact source: GO:0051956

Members (12):
- TNF (tumor necrosis factor)
- NPY5R (neuropeptide Y receptor Y5)
- ABAT (4-aminobutyrate aminotransferase)
- RGS4 (regulator of G protein signaling 4)
- GABBR1 (gamma-aminobutyric acid type B receptor subunit 1)
- SLC43A2 (solute carrier family 43 member 2)
- SLC43A1 (solute carrier family 43 member 1)
- RGS2 (regulator of G protein signaling 2)
- LEP (leptin)
- ADORA1 (adenosine A1 receptor)
- ARL6IP5 (ARF like GTPase 6 interacting protein 5)
- GRM7 (glutamate metabotropic receptor 7)
